Organism: Homo sapiens
Source: Harmonizome dataset GlyGen Glycosylated Proteins
Set type: glycan
Association: protein-ligand (chemical) associations curated from protein association studies
Measurement: association by literature curation

Genes (108):
LRP1, LAMB1, ACE2, LAMA2, CTSC, VNN1, CD59, SELP, PLXNB1, ANGPTL6, ADGRD1, ATRN, OSMR, AFM, PCYOX1, GNS, F5, ENPEP, MGAM, VCAN, CLU, SERPINA1, F8, PSAP, CNTN4,
LGALS3BP, GAPDH, APOD, CD109, CSN1S1, LAMC1, CAT, ADGRG6, ICAM2, LRG1, LAMP1, CD44, TYRO3, ACE, SEMA4B, PTPRC, CA6, KNG1, MMRN2, CACNA2D1, F12, IGHE, ANPEP, PXDN, PLXNB2,
CD163, BTN1A1, CSF1R, APMAP, HP, MMRN1, CDH2, CDH13, DPP4, MST1, CADM1, KRT9, CR1, F2, UMOD, CRHBP, FCGBP, PTGFRN, GOLM1, OLFM2, HYOU1, PHOX2A, ESAM, CEL, NAV2,
CP, LAMA4, MERTK, CD276, PTPRG, TNFRSF21, MEGF8, LUM, FMOD, RELN, TFRC, KLKB1, CDHR2, JUP, EGFR, LAMP2, TGFBR2, F11, CTSD, ADGRF5, LEPR, MSLN, DKK3, PTGDS, EPO,
HEG1, IL33R, TNN, HOXB3, ITGAL, NEO1, COL6A3, CFHR1

Gene set: G57888GL
Link: https://glygen.org/glycan/G57888GL
